Disease: SKIN/HAIR/EYE PIGMENTATION, VARIATION IN, 2
Species: Rattus norvegicus
Database: Rat Genome Database disease ontology annotations
Description: This pigment variation is a phenotype predominantly characterized by red hair and fair skin.
Identifier: DOID:9003838
Synonyms: BLOND HAIR/FAIR SKIN; HAIR COLOR 2; HCL2; RED HAIR COLOR; RHA; RHC
Parent terms: is a pigmentation disease; is a Skin Abnormalities
Evidence codes: ISO sequence orthology

Genes annotated directly (1):
- Mc1r (melanocortin 1 receptor): ISO from OMIM; ISO from ClinVar PMID:10631149
